# CDC42BPA

Organism: Homo sapiens
Source: Harmonizome dataset KEA Substrates of Kinases
Set type: kinase
Association: substrate-kinase associations from low-throughput or high-throughput phosphoproteomics data
Measurement: association by data aggregation

CDC42 binding protein kinase alpha (DMPK-like). The protein encoded by this gene is a member of the Serine/Threonine protein kinase family. This kinase contains multiple functional domains. Its kinase domain is highly similar to that of the myotonic dystrophy protein kinase (DMPK). This kinase also contains a Rac interactive binding (CRIB) domain, and has been shown to bind CDC42. It may function as a CDC42 downstream effector mediating CDC42 induced peripheral actin formation, and promoting cytoskeletal reorganization. Multiple alternatively spliced transcript variants have been described, and the full-length nature of two of them has been reported. [provided by RefSeq, Jul 2008] (NCBI Entrez Gene Database, 8476)

Genes (12):
ARHGEF2, CDC25B, CDC42BPA, CIITA, IL1R1, LIMK1, LIMK2, MYL2, MYL9, PPP1R12C, SRC, SRRM2

Link: http://www.ncbi.nlm.nih.gov/gene/8476
